# Periosteal thickening of long tubular bones

Organism: Homo sapiens
Source: Human Phenotype Ontology gene annotations

Thickening of the periosteum of long bone.

Genes with this phenotype in their diseases (2):
- COL1A1 (collagen type I alpha 1 chain): Caffey disease (ORPHA:1310, frequent); Caffey disease (OMIM:114000, 3/3)
- SLCO2A1 (solute carrier organic anion transporter family member 2A1): hypertrophic osteoarthropathy, primary, autosomal dominant (OMIM:167100, 2/2)

Identifier: HP:0006465
Parent terms: is a Abnormal long bone morphology; is a Abnormal periosteum morphology
